Organism: Mus musculus
Source: CellMarker 2.0
Tissue: Breast
Condition: Breast Cancer

Marker genes (4):
- Adgre1 (adhesion G protein-coupled receptor E1): reported as F4/80; experiment (PMID 30858559, 30990165, 31044053, 31848190, 34903599, 35201318); review (PMID 33382402)
- C1qa (complement component 1, q subcomponent, alpha polypeptide): experiment (PMID 34030676)
- Cd14 (CD14 antigen): experiment (PMID 35201318)
- Itgam (integrin alpha M): experiment (PMID 35201318)

Cell type: Macrophage, Breast, Breast Cancer
Cell Ontology: CL:0000235
Papers: LSECtin on tumor-associated macrophages enhances breast cancer stemness via interaction with its receptor BTN3A3. Cell research 2019 (PMID 30858559) | CCL5 promotes breast cancer recurrence through macrophage recruitment in residual tumors. eLife 2019 (PMID 30990165) | Tumor-secreted extracellular vesicles promote the activation of cancer-associated fibroblasts via the transfer of microRNA-125b. Journal of extracellular vesicles 2019 (PMID 31044053) | Low-Dose Anti-Angiogenic Therapy Sensitizes Breast Cancer to PD-1 Blockade. Clinical cancer research : an official journal of the American Association for 2019 (PMID 31848190) | STING agonist promotes CAR T cell trafficking and persistence in breast cancer. The Journal of experimental medicine 2021 (PMID 33382402) | Single-cell transcriptomics reveals the effect of PD-L1/TGF-β blockade on the tumor microenvironment. BMC biology 2021 (PMID 34030676) | Mammary Tumor-Derived Transplants as Breast Cancer Models to Evaluate Tumor-Immune Interactions and Therapeutic Responses. Cancer research 2021 (PMID 34903599) | Entinostat Decreases Immune Suppression to Promote Antitumor Responses in a HER2+ Breast Tumor Microenvironmen. Cancer immunology research 2022 (PMID 35201318)
